Organism: Homo sapiens
Source: miEAA, miRTarBase mature

microRNAs (1):
hsa-miR-10a-5p

microRNA set: KLHL6
